# negative regulation of vascular endothelial growth factor production

Organism: Gallus gallus
Source: Gene Ontology annotations
Aspect: biological process
Evidence codes: IEA electronic annotation

Any process that stops, prevents or reduces the frequency, rate or extent of vascular endothelial growth factor production.

Genes annotated directly (1):
- SARS1 (seryl-tRNA synthetase 1): involved in, IEA

Identifier: GO:1904046
Synonyms: down regulation of vascular endothelial growth factor production; down regulation of VEGF production; down-regulation of vascular endothelial growth factor production; down-regulation of VEGF production; downregulation of vascular endothelial growth factor production; downregulation of VEGF production
Parent terms: is a negative regulation of cytokine production; is a regulation of vascular endothelial growth factor production
Regulates: negatively regulates vascular endothelial growth factor production
